Organism: Homo sapiens
Source: GeneSigDB
Tissue: Breast
Study organism: Human
Platform: Custom cDNA Array
Source paper: PMID 16317158, Table31

Genes (9):
AKR1C1 AKR1C2 AKR1C3 BMP6 CA9 CCN4 GSTK1 PPARA TGFB1

Signature: Breast_Guo05_9genes_up_EGCG
TABLE 3 Summary of genes in D3-1 cells whose expression is increased by 24-hour treatment with EGCG ^1 Tested by RT-PCR.
